GO Biological Process Annotations 2025
Organism: Homo sapiens
Source: Harmonizome
curated annotations of genes with biological processes

## positive regulation of protein K48-linked ubiquitination
Any process that activates or increases the frequency, rate or extent of protein K48-linked ubiquitination. (Gene Ontology, GO_1902524)
Genes: BIRC2, GABARAP

## tRNA export from nucleus
The directed movement of tRNA from the nucleus to the cytoplasm. (Gene Ontology, GO_0006409)
Genes: NOL6, SSB, XPOT

## neutrophil-mediated killing of symbiont cell
Genes: AZU1

## response to luteinizing hormone
Any process that results in a change in state or activity of a cell or an organism (in terms of movement, secretion, enzyme production, gene expression, etc.) as a result of a luteinizing hormone stimulus. (Gene Ontology, GO_0034699)
Genes: LHCGR, TGFBR3

## optic vesicle morphogenesis
The developmental process pertaining to the formation and shaping of the optic vesicle. This process begins with the specific processes that contribute to the appearance of the vesicle and ends when the vesicle has evaginated. The optic vesicle is the evagination of neurectoderm that precedes formation of the optic cup. (Gene Ontology, GO_0003404)
Genes: SIX3, TFAP2A

## convergent extension
The morphogenetic process in which an epithelium narrows along one axis and lengthens in a perpendicular axis. (Gene Ontology, GO_0060026)
Genes: MKKS, NPHP3

## regulation of oxygen metabolic process
Any process that modulates the frequency, rate or extent of oxygen metabolic process. (Gene Ontology, GO_2000374)
Genes: LIPT2, MT3, RNF34

## metanephric cap morphogenesis
Genes: OSR1

## pyridoxine metabolic process
The chemical reactions and pathways involving pyridoxine, 2-methyl-3-hydroxy-4,5-bis(hydroxymethyl)pyridine, one of the vitamin B6 compounds. Pyridoxal, pyridoxamine and pyridoxine are collectively known as vitamin B6, and are efficiently converted to the biologically active form of vitamin B6, pyridoxal phosphate. (Gene Ontology, GO_0008614)
Genes: PSAT1

## coenzyme A transport
The directed movement of coenzyme A into, out of or within a cell, or between cells, by means of some agent such as a transporter or pore. Coenzyme A, 3'-phosphoadenosine-(5')diphospho(4')pantatheine, is an acyl carrier in many acylation and acyl-transfer reactions in which the intermediate is a thiol ester. (Gene Ontology, GO_0015880)
Genes: SLC25A42

## 'de novo' GDP-L-fucose biosynthetic process
The chemical reactions and pathways resulting in the formation of GDP-L-fucose from GDP-D-mannose via GDP-4-dehydro-6-deoxy-D-mannose, requiring the functions of GDP-mannose 4,6-dehydratase (EC:4.2.1.47) and GDP-L-fucose synthase (EC:1.1.1.271). (Gene Ontology, GO_0042351)
Genes: GFUS, GMDS

## negative regulation of renal phosphate excretion
Any process that stops, prevents or reduces the frequency, rate or extent of renal phosphate excretion. (Gene Ontology, GO_1903403)
Genes: STC1

## skeletal muscle cell proliferation
The multiplication or reproduction of skeletal muscle cells, resulting in the expansion of a cell population. (Gene Ontology, GO_0014856)
Genes: MEGF10

## positive regulation of T cell extravasation
Any process that activates or increases the frequency, rate or extent of T cell extravasation. (Gene Ontology, GO_2000409)
Genes: CCR2

## chemoattraction of dopaminergic neuron axon
Genes: WNT7B

## regulation of calcineurin-mediated signaling
Genes: CLEC7A, EFHB, PLCG2, SLC8A2

## postsynaptic endocytosis
Genes: AP2A1, AP2A2, AP2B1, AP2M1, AP2S1

## cellular response to glycine
Genes: FYN

## regulation of interleukin-17-mediated signaling pathway
Genes: USP25

## L-leucine import across plasma membrane
Genes: SLC3A2, SLC7A5, SLC7A8

## farnesyl diphosphate catabolic process
Genes: PLPP6

## testosterone biosynthetic process
The chemical reactions and pathways resulting in the formation of testosterone, an androgen having 17beta-hydroxy and 3-oxo groups, together with unsaturation at C-4 C-5. (Gene Ontology, GO_0061370)
Genes: AKR1C3, HSD17B1, SRD5A2

## positive regulation of neuron maturation
Any process that activates or increases the frequency, rate or extent of neuron maturation. (Gene Ontology, GO_0014042)
Genes: MAP3K13

## sucrose metabolic process
The chemical reactions and pathways involving sucrose, the disaccharide fructofuranosyl-glucopyranoside. (Gene Ontology, GO_0005985)
Genes: GAA, PMEL

## urinary bladder development
The process whose specific outcome is the progression of the urinary bladder over time, from its formation to the mature structure. The urinary bladder is an elastic, muscular sac situated in the anterior part of the pelvic cavity in which urine collects before excretion. (Gene Ontology, GO_0060157)
Genes: MYOCD, RBP4

## toxin biosynthetic process
The chemical reactions and pathways resulting in the formation of toxin, a poisonous compound (typically a protein) that is produced by cells or organisms and that can cause disease when introduced into the body or tissues of an organism. (Gene Ontology, GO_0009403)
Genes: CYP1A2

## L-leucine biosynthetic process
Genes: BCAT1, BCAT2

## regulation of myeloid cell apoptotic process
Any process that modulates the frequency, rate, or extent of myeloid cell apoptotic process. (Gene Ontology, GO_0033032)
Genes: ADAM17, ADIPOQ, APOH, MAEA

## purine ribonucleoside salvage
Any process which produces a purine nucleoside from derivatives of it, without de novo synthesis. (Gene Ontology, GO_0006166)
Genes: HPRT1, PGM2

## centrosome-templated microtubule nucleation
The 'de novo' formation of a microtubule, in which tubulin heterodimers form metastable oligomeric aggregates from the centrosome. (Gene Ontology, GO_0090222)
Genes: CEP192, NIN

